Organism: Rattus norvegicus
Source: Alliance of Genome Resources disease annotations
Evidence codes: IEA electronic annotation

Associated genes (1):
- Reep1 (receptor accessory protein 1): implicated via orthology, IEA based on REEP1 (Hsa)

Disease: autosomal dominant distal hereditary motor neuronopathy 12
An autosomal dominant distal hereditary motor neuronopathy that has material basis in heterozygous mutation in the REEP1 gene on 2p11.2.
Identifier: DOID:0111205
Synonyms: DHMN5B; DHMN VB; distal hereditary motor neuronopathy, Harding type VB; distal hereditary motor neuronopathy type 5B; distal hereditary motor neuronopathy type VB; distal hereditary motor neuropathy, Harding type VB
Parent terms: is a autosomal dominant distal hereditary motor neuronopathy
